MNDA (Homo sapiens): relations recorded in curated interaction databases

MNDA interacts with A2M (IntAct) [PMID 32814053]; AATF (IntAct/BioGRID) [PMID 25665578]; ACTR2 (BioGRID) [PMID 35271311]; AGPAT1 (BioGRID) [PMID 33961781]; ARPC3 (BioGRID) [PMID 35271311]; ATXN2 (IntAct/BioGRID) [PMID 25665578]; ATXN2L (IntAct/BioGRID) [PMID 25665578]; BMS1 (IntAct/BioGRID) [PMID 25665578]; BOP1 (IntAct/BioGRID) [PMID 25665578]; BRIX1 (IntAct/BioGRID) [PMID 25665578]; BYSL (IntAct/BioGRID) [PMID 25665578]; C7orf50 (IntAct/BioGRID) [PMID 25665578]; CAPRIN1 (IntAct/BioGRID) [PMID 25665578]; CASC3 (IntAct/BioGRID) [PMID 25665578]; CCDC137 (IntAct/BioGRID) [PMID 25665578]; CCDC86 (IntAct/BioGRID) [PMID 25665578]; CDK1 (HPRD) [PMID 16458891]; CDK2 (HPRD) [PMID 16458891]; CEBPZ (IntAct/BioGRID) [PMID 25665578]; CENPV (IntAct/BioGRID) [PMID 25665578]; COPA (IntAct/BioGRID) [PMID 25665578]; CRK (IntAct/BioGRID) [PMID 25814554]; CTCF (IntAct/BioGRID) [PMID 25665578]; CYP3A43 (BioGRID) [PMID 33961781]; DDX10 (IntAct/BioGRID) [PMID 25665578].
MNDA interacts with DDX18 (IntAct/BioGRID) [PMID 25665578]; DDX21 (IntAct/BioGRID) [PMID 25665578]; DDX24 (IntAct/BioGRID) [PMID 25665578]; DDX27 (IntAct/BioGRID) [PMID 25665578]; DDX31 (IntAct/BioGRID) [PMID 25665578]; DDX47 (IntAct/BioGRID) [PMID 25665578]; DDX50 (IntAct/BioGRID) [PMID 25665578]; DDX51 (IntAct/BioGRID) [PMID 25665578]; DDX52 (IntAct/BioGRID) [PMID 25665578]; DDX54 (IntAct/BioGRID) [PMID 25665578]; DDX6 (IntAct/BioGRID) [PMID 25665578]; DHX30 (IntAct/BioGRID) [PMID 25665578]; DHX33 (IntAct/BioGRID) [PMID 25665578]; DHX57 (IntAct/BioGRID) [PMID 25665578]; DKC1 (IntAct/BioGRID) [PMID 25665578]; DNM2 (IntAct) [PMID 32814053]; EBNA1BP2 (IntAct/BioGRID) [PMID 25665578]; EGFL8 (BioGRID) [PMID 33961781]; EIF3A (IntAct/BioGRID) [PMID 25665578]; ELOA2 (BioGRID) [PMID 33961781]; EXOSC10 (IntAct/BioGRID) [PMID 25665578]; EXOSC2 (IntAct/BioGRID) [PMID 25665578]; EXOSC3 (IntAct/BioGRID) [PMID 25665578]; EXOSC6 (IntAct/BioGRID) [PMID 25665578]; EXOSC7 (IntAct/BioGRID) [PMID 25665578].
MNDA interacts with FAM120A (IntAct/BioGRID) [PMID 25665578]; FBL (IntAct/BioGRID) [PMID 25665578]; FBXO7 (BioGRID) [PMID 27503909]; FTSJ3 (IntAct/BioGRID) [PMID 25665578]; GAR1 (IntAct/BioGRID) [PMID 25665578]; GLYR1 (IntAct/BioGRID) [PMID 25665578]; GNG8 (BioGRID) [PMID 33961781]; GNL2 (IntAct/BioGRID) [PMID 25665578]; GNL3 (IntAct/BioGRID) [PMID 25665578]; GPATCH4 (IntAct/BioGRID) [PMID 25665578]; GRN (IntAct) [PMID 32814053]; GRWD1 (IntAct/BioGRID) [PMID 25665578]; GTPBP4 (IntAct/BioGRID) [PMID 25665578]; H1-10 (IntAct/BioGRID) [PMID 25665578]; H1-4 (IntAct/BioGRID) [PMID 25665578]; H2AX (IntAct/BioGRID) [PMID 25665578]; HEMGN (IntAct) [PMID 22712502]; HOXB2 (HPRD) [PMID 16458891]; HP1BP3 (IntAct/BioGRID) [PMID 25665578]; HTT (IntAct) [PMID 32814053]; IGF2BP1 (IntAct/BioGRID) [PMID 25665578]; IGF2BP3 (IntAct/BioGRID) [PMID 25665578]; ISG20L2 (IntAct/BioGRID) [PMID 25665578]; KAT5 (IntAct) [PMID 32814053]; KLK10 (BioGRID) [PMID 33961781].
MNDA interacts with KNOP1 (IntAct/BioGRID) [PMID 25665578]; KRI1 (IntAct/BioGRID) [PMID 25665578]; KRR1 (IntAct/BioGRID) [PMID 25665578]; LARP1 (IntAct/BioGRID) [PMID 25665578]; LARP4 (IntAct/BioGRID) [PMID 25665578]; LARP4B (IntAct/BioGRID) [PMID 25665578]; LARP7 (IntAct/BioGRID) [PMID 25665578]; LAS1L (IntAct/BioGRID) [PMID 25665578]; LENG8 (IntAct/BioGRID) [PMID 25665578]; LLPH (BioGRID) [PMID 25665578]; LMO3 (IntAct) [PMID 32814053]; LYAR (IntAct/BioGRID) [PMID 25665578]; MAK16 (IntAct/BioGRID) [PMID 25665578]; MAPK8IP2 (IntAct/BioGRID) [PMID 25814554]; MET (IntAct) [PMID 32814053]; MKI67 (IntAct/BioGRID) [PMID 25665578]; MOV10 (IntAct/BioGRID) [PMID 25665578]; MRTO4 (IntAct/BioGRID) [PMID 25665578]; MTREX (IntAct/BioGRID) [PMID 25665578]; MYBBP1A (IntAct/BioGRID) [PMID 25665578]; NAT10 (IntAct/BioGRID) [PMID 25665578]; NDUFV1 (IntAct) [PMID 32814053]; NGDN (IntAct/BioGRID) [PMID 25665578]; NHLRC2 (BioGRID) [PMID 30397336]; NHP2 (IntAct/BioGRID) [PMID 25665578].
MNDA interacts with NIFK (IntAct/BioGRID) [PMID 25665578]; NKRF (IntAct/BioGRID) [PMID 25665578]; NOC2L (IntAct/BioGRID) [PMID 25665578]; NOC3L (IntAct/BioGRID) [PMID 25665578]; NOL10 (IntAct/BioGRID) [PMID 25665578]; NOL11 (IntAct/BioGRID) [PMID 25665578]; NOL6 (IntAct/BioGRID) [PMID 25665578]; NOL8 (IntAct/BioGRID) [PMID 25665578]; NOL9 (IntAct/BioGRID) [PMID 25665578]; NOP10 (IntAct/BioGRID) [PMID 25665578]; NOP16 (IntAct/BioGRID) [PMID 25665578]; NOP2 (IntAct/BioGRID) [PMID 25665578]; NOP53 (IntAct/BioGRID) [PMID 25665578]; NOP56 (IntAct/BioGRID) [PMID 25665578]; NOP58 (IntAct/BioGRID) [PMID 25665578]; NSA2 (IntAct/BioGRID) [PMID 25665578]; NSD2 (IntAct/BioGRID) [PMID 25665578]; NSD3 (IntAct/BioGRID) [PMID 23455924]; NVL (IntAct/BioGRID) [PMID 25665578]; PABPC1 (IntAct/BioGRID) [PMID 25665578]; PABPC4 (IntAct/BioGRID) [PMID 25665578]; PAK1IP1 (IntAct/BioGRID) [PMID 25665578]; PDCD11 (IntAct/BioGRID) [PMID 25665578]; PELP1 (IntAct/BioGRID) [PMID 25665578]; PES1 (IntAct/BioGRID) [PMID 25665578].
MNDA interacts with PEX1 (IntAct) [PMID 32814053]; PLS3 (IntAct/BioGRID) [PMID 25665578]; PNP (IntAct/BioGRID) [PMID 25665578]; POP1 (IntAct/BioGRID) [PMID 25665578]; PPAN (IntAct/BioGRID) [PMID 25665578]; PPP1CB (IntAct/BioGRID) [PMID 25665578]; PPP1CC (IntAct/BioGRID) [PMID 25665578]; PRMT6 (IntAct/BioGRID) [PMID 23455924]; PRMT7 (IntAct/BioGRID) [PMID 23455924]; PSEN2 (IntAct) [PMID 32814053]; PUM3 (IntAct/BioGRID) [PMID 25665578]; PWP1 (IntAct/BioGRID) [PMID 25665578]; RACK1 (IntAct/BioGRID) [PMID 25665578]; RB1 (HPRD) [PMID 16458891]; RBL2 (HPRD) [PMID 16458891]; RBM19 (IntAct/BioGRID) [PMID 25665578]; RBM28 (IntAct/BioGRID) [PMID 25665578]; RBM34 (IntAct/BioGRID) [PMID 25665578]; RCN2 (IntAct/BioGRID) [PMID 25665578]; REXO4 (IntAct/BioGRID) [PMID 25665578]; RHBDD1 (BioGRID) [PMID 33961781]; RIOX1 (IntAct/BioGRID) [PMID 25665578]; RPF1 (IntAct/BioGRID) [PMID 25665578]; RPF2 (IntAct/BioGRID) [PMID 25665578]; RPP30 (IntAct/BioGRID) [PMID 25665578].
MNDA interacts with RRP1 (IntAct/BioGRID) [PMID 25665578]; RRP12 (IntAct/BioGRID) [PMID 25665578]; RRP15 (IntAct/BioGRID) [PMID 25665578]; RRP1B (IntAct/BioGRID) [PMID 25665578]; RRP7A (IntAct/BioGRID) [PMID 25665578]; RRP8 (IntAct/BioGRID) [PMID 25665578]; RRS1 (IntAct/BioGRID) [PMID 25665578]; RSL1D1 (IntAct/BioGRID) [PMID 25665578]; SARAF (BioGRID) [PMID 33961781]; SDC1 (IntAct/BioGRID) [PMID 25665578]; SETDB1 (IntAct) [PMID 32814053]; SMIM8 (BioGRID) [PMID 33961781]; SPATS2L (IntAct/BioGRID) [PMID 25665578]; SPOUT1 (IntAct/BioGRID) [PMID 25665578]; SSBP2 (BioGRID) [PMID 33961781]; STAT3 (IntAct/BioGRID) [PMID 25814554]; STAU1 (IntAct/BioGRID) [PMID 25665578]; STAU2 (IntAct/BioGRID) [PMID 25665578]; STRBP (IntAct/BioGRID) [PMID 25665578]; SURF6 (IntAct/BioGRID) [PMID 25665578]; TBL3 (IntAct/BioGRID) [PMID 25665578]; TENT4B (IntAct/BioGRID) [PMID 25665578]; TEX10 (IntAct/BioGRID) [PMID 25665578]; TOR1A (IntAct) [PMID 32814053]; TP53 (HPRD) [PMID 16458891].
MNDA interacts with TRMT1L (IntAct/BioGRID) [PMID 25665578]; TTR (IntAct) [PMID 32814053]; UPF1 (IntAct/BioGRID) [PMID 25665578]; URB1 (IntAct/BioGRID) [PMID 25665578]; URB2 (IntAct/BioGRID) [PMID 25665578]; USP36 (IntAct/BioGRID) [PMID 25665578]; UTP14A (IntAct/BioGRID) [PMID 25665578]; UTP15 (IntAct/BioGRID) [PMID 25665578]; UTP18 (IntAct/BioGRID) [PMID 25665578]; UTP20 (IntAct/BioGRID) [PMID 25665578]; WDR12 (IntAct/BioGRID) [PMID 25665578]; WDR3 (IntAct/BioGRID) [PMID 25665578]; WDR36 (IntAct/BioGRID) [PMID 25665578]; WDR75 (IntAct/BioGRID) [PMID 25665578]; XRN2 (IntAct/BioGRID) [PMID 25665578]; YTHDC2 (IntAct/BioGRID) [PMID 25665578]; YWHAG (IntAct) [PMID 32814053]; ZC3HAV1 (IntAct/BioGRID) [PMID 25665578]; ZCCHC3 (IntAct/BioGRID) [PMID 25665578]; ZNF711 (IntAct/BioGRID) [PMID 25665578].